Organism: Macaca mulatta
Source: Gene Ontology annotations
Aspect: biological process
Evidence codes: IBA biological aspect of ancestor; IEA electronic annotation

Genes annotated directly (3):
- ANO6 (anoctamin 6): involved in, IBA
- LOC100425888: involved in, IBA
- PLSCR4 (phospholipid scramblase 4): involved in, IEA

GO term: calcium activated phosphatidylserine scrambling
The movement of a population of phosphatidylserine molecules from one leaflet of the plasma membrane bilayer to the opposite leaflet as a result of a calcium stimulus.
Identifier: GO:0061589
Parent terms: is a calcium activated phospholipid scrambling
